Gene group: Pyruvate dehydrogenase complex subunits (PDH)
Species: Homo sapiens
Database: HGNC gene groups
Description: References: PMID:19081061.
Identifier: HGNC group 1547
Parent terms: subgroup of Alpha-keto acid dehydrogenase complexes

Members (5):
DLAT PDHA1 PDHB DLD PDHX
